mitochondrial inner membrane peptidase complex
Homo sapiens, Harmonizome dataset COMPARTMENTS Text-mining Protein Localization Evidence Scores

Protease complex of the mitochondrial inner membrane, consisting of at least two subunits, involved in processing of both nuclear- and mitochondrially-encoded proteins targeted to the intermembrane space. (Gene Ontology, GO_0042720)

Set type: cellular component
Association: protein-cellular component associations from automated text-mining of biomedical literature
Measurement: association by text-mining

Genes (211):
EMP2, VIM, ADSS2, HPRT1, IMPDH1, NT5E, PNP, IMPDH2, ADK, APRT, GMPR2, AMPD3, PPAT, ADA, NT5C2, ATIC, GMPS, AMPD1, ADSL, IMPA1, SPPL2C, SUMF2, SLC7A11, ITPA, PYGB,
PYGL, PYGM, BRAP, AMPD2, TKFC, IPO7, SIM1, IPO13, GMPR, MTCH2, DHFR, GART, IMMP1L, GDA, IDH1, DDX21, RNF123, XDH, TYMS, PLEKHF1, NT5C1A, AHCY, PGM2L1, TMEM132D, CD248,
XPNPEP1, AK1, IDH2, DCAF12, PRPS2, PRPS1, MGAM, PFKM, DCK, IGF2BP2, USP16, SLC29A2, PURG, PIP5KL1, RBKS, TENT4A, CTPS1, PAPSS1, IGF2, PIP5K1B, PIP5K1A, NT5C3A, KNG1, CBS, MIXL1,
KSR1, TPMT, GRM4, KLHL27, SLC29A1, TAS1R1, SMUG1, G6PD, PFAS, GDF5, SERINC2, SERINC1, EDDM3B, GRK6, PGK1, GNAT3, BLVRA, UMPS, IGF2BP1, PRAMEF12, UPP1, ALPG, TRAT1, ALPL, ALPP,
PMM1, PIP5K1C, ACER3, NIT2, FBXL15, HYLS1, PIGK, NMT1, PAICS, NUDT16, TICAM2, ANO7, GNAL, DNASE1, TAS1R3, F2, PRPS1L1, INSM1, IPO11, IPPK, EI24, PHF20, LHFPL5, NUDT10, PRRC2A,
SOCS7, DECR1, GNRH1, DHODH, SLC75A1, IMPACT, ALB, ZFTRAF1, NANS, MON1A, HM13, DHX40, ZNF763, ZNF569, ZNF629, ZNF501, ZNF44, BBS9, BCL6B, PKLR, SRY, INS, ZNF436, DGUOK, XPO4,
NPM1, NFATC2IP, CDA, INPP1, CGA, CHRND, PRSS50, TNS3, CS, PFKFB3, PKM, PRKN, EPCAM, PER2, PRICKLE2, INPP5J, IPO8, SMARCAD1, GRHPR, CUX2, GLS, ITK, DNAH8, ADO, ALDH4A1,
TNFAIP2, SOD2, UGP2, GJC3, CMPK1, PGK2, FBXO11, GLS2, AK7, ZHX2, MARCO, TNPO2, ACSL1, LINS1, ASS1, MFRP, PZP, MID2, CHDH, IRX2-DT, PGRMC1, ENTPD2, AVP, STAU2, KRAS,
GALT, UCN2, SND1, PIDD1, PHACTR1, PRICKLE1, GLUL, USP15, APP, SORD, SLC16A8
